Organism: Homo sapiens
Source: Harmonizome dataset Pathway Commons Protein-Protein Interactions
Set type: interacting protein
Association: protein-protein associations from low-throughput or high-throughput protein-protein interaction data
Measurement: association by data aggregation

Genes (21):
RING1, SKP1, UBE2D1, LZTR1, JUN, SIN3A, RNF2, HSPA8, PCGF3, CUL1, H3C15, EZH2, UBC, PCGF1, BCOR, YAF2, RYBP, ECPAS, SUMO2, H3C2, CEBPE

Gene set: KDM2B
lysine (K)-specific demethylase 2B. This gene encodes a member of the F-box protein family which is characterized by an approximately 40 amino acid motif, the F-box. The F-box proteins constitute one of the four subunits of ubiquitin protein ligase complex called SCFs (SKP1-cullin-F-box), which function in phosphorylation-dependent ubiquitination. The F-box proteins are divided into 3 classes: Fbws containing WD-40 domains, Fbls containing leucine-rich repeats, and Fbxs containing either different protein-protein interaction modules or no recognizable motifs. The protein encoded by this gene belongs to the Fbls class. Multiple alternatively spliced transcript variants have been found for this gene, but the full-length nature of some variants has not been determined. [provided by RefSeq, Jul 2008] (NCBI Entrez Gene Database, 84678)
Link: http://www.ncbi.nlm.nih.gov/gene/84678
